# ZNF677 (zinc finger protein 677)

Organism: Homo sapiens
Source: ChEA3 tissue library, colon
Content: genes co-expressed with the factor in samples of this tissue

Co-expressed genes (300):
ARL10, ZNF26, ZNF382, ZNF793, RP11-307A17.2, PGBD4, ZNF726, SLC35E3, ZNF527, RILPL1, MYLK3, ZNF419, TTC7B, RPS6KA5, CCDC122, ZNF426, FAM228B, SAG, FAM221A, NPFFR1, ZBTB8B, ZNF445, ZSCAN30, CYP4F8, ZNF850,
ZNF383, WDPCP, CTC-539A10.7, PCDHGA6, ASB3, MTO1, WDR31, OLA1P3, SHISA9, ZNF506, TSPAN10, CFAP74, CLN5, SLC36A2, ATXN3, C2orf81, ZNF347, C8orf34, SCD5, CRX, WTIP, TMEM192, DENND2C, ZNF665, USP8,
MORN3, KCNB1, KYNU, FRRS1L, CACNA1A, KIR3DX1, FTO, XKR4, SRGAP1, CEACAM22P, CTD-2521M24.4, PCDHA4, HNRNPA1P54, CA14, MCF2L2, ADAMTSL3, AP1M1, HELB, TMEM212, LRCH3, ORAI2, SSTR2, TCF23, RP5-1000K24.2, RNF115,
RBM22P2, INTU, HTN3, ZNF542P, METTL21A, ZNF713, LDHAL6CP, ARHGAP22, CYSLTR1, CYP3A43, AS3MT, ZNF891, HTN1, CSPG4P12, PKD1L2, ZNF667, KLRD1, CA5B, ZKSCAN3, NANOG, TOGARAM2, MAB21L3, KIF6, CA5A, P2RX5-TAX1BP3,
CYP1A2, RFTN2, ZNF8, ZBTB8A, CFAP251, AL354828.1, RP11-624J6.2, YWHAQP5, MLANA, C5AR2, AGO3, ZDHHC15, KCNA7, SLC7A14, TCTN1, CFLAR, TRMT9B, GRIK2, RP11-77H9.1, ZNF554, CTC-281F24.3, AC110926.4, CCDC144A, TERB1, TRIM72,
FGF13, CDKL5, ZNF70, CCL16, ZNF470, P3H1, ZNF788P, ACBD7, MTRFR, GABPB2, PCDHA9, ZNF843, ADAM32, FAM241A, CACNG8, CFAP97D1, NEGR1, TCAF2, KIAA1328, SLC4A8, EFCAB6, ORC4, AC017081.1, AC017081.3, NME7,
ODF2L, ADGRD2, CNKSR3, RNF222, OPA3, ZNF562, PARP15, CCDC125, MAS1, ZNF225, SVOP, C4orf36, HOOK3, C12orf76, AC111200.2, NEDD4, GALR1, PLA2G2C, CRPPA, TMEM45A, RP11-570L14.1, RP11-586D19.1, ZNF766, CYB5R5, CHST12,
IDO2, KCNJ6, SCAND2P, NKAP, PRND, ZNF583, HNRNPA1P40, ST3GAL2, RILPL2, RP11-354K4.1, NEK5, ZNF626, MORC4, OPRM1, TMEM116, FRK, RP11-169L17.3, EYS, L3MBTL4, DNAAF1, SLC19A4P, CPAMD8, SLC1A6, RPAP2, RP11-809N15.3,
ZNF549, TRIM73, RIPPLY3, HERC2P8, ZNF791, MGAT4C, ZFP82, ZFP14, CNDP1, CFAP107, CNR2, HERC2P5, ZNF716, LIN28A, SLC26A8, FLG2, ZNF431, PDE11A, MIPOL1, STK33, GOLGA6L22, LCLAT1, GRAMD4P3, FAM227A, ASTN2,
SRD5A1, KCNG4, SRGAP2C, SLITRK5, HYPK, SLC4A5, ZNF268, PPP5D1P, CEP89, AP4S1, GLB1L3, RP11-231P20.2, GRM6, C2orf92, OLAH, SPRED3, ZNF774, MPV17L, DNAL1, ZNF99, DRC8, SV2B, LRRC57, SEC14L6, ZNF101,
CFAP221, SCN3B, TMEM78, C15orf40, AC005176.2, CIMIP5, AP006285.1, AP006285.2, RAD51D, AL023806.1, TNFRSF9, ABCA13, PCDH15, LYRM4, CHRNB4, SCRG1, STAC2, GPR82, NIFKP4, PLEKHD1, POU5F2, ZNF493, ZNF675, ADCY2, ICA1L,
SLFN12L, FAM153CP, DRAXIN, UNC13C, ZNF66, PLEKHA5, SFT2D2, IRGQ, RIMS2, SLC36A3, TPTE2P2, COLEC12, AP003068.18, ZFP42, FBXL20, C2CD3, SLC27A5, PNLIPRP1, ZNF333, WHAMMP2, RHD, SLC16A7, AF111168.1, ATP9B, ATP1B4
